GO term: positive regulation of non-canonical Wnt signaling pathway
Species: Homo sapiens
Database: Gene Ontology annotations
Description: Any process that activates or increases the frequency, rate or extent of non-canonical Wnt-activated signaling pathway.
Identifier: GO:2000052
Synonyms: positive regulation of beta-catenin-independent Wnt receptor signaling pathway; positive regulation of non-canonical Wnt receptor signaling pathway; positive regulation of non-canonical Wnt receptor signalling pathway; positive regulation of non-canonical Wnt-activated signaling pathway
Parent terms: is a positive regulation of Wnt signaling pathway; is a regulation of non-canonical Wnt signaling pathway
Regulates: positively regulates non-canonical Wnt signaling pathway
Child terms with annotated genes: positive regulation of Wnt signaling pathway, calcium modulating pathway (1); positive regulation of Wnt signaling pathway, planar cell polarity pathway (6)
Aspect: biological process
Evidence codes: IC inferred by curator; IDA direct assay; IEA electronic annotation; IGI genetic interaction; ISS sequence or structural similarity

Genes annotated directly (8):
- CSNK1D (casein kinase 1 delta): involved in, ISS (part of midbrain dopaminergic neuron differentiation)
- CSNK1E (casein kinase 1 epsilon): involved in, IC (positively regulates dopaminergic neuron differentiation) PMID:17244647; IEA
- LBX2 (ladybird homeobox 2): involved in, ISS
- NKD1 (NKD inhibitor of Wnt signaling pathway 1): involved in, ISS; IEA
- RSPO3 (R-spondin 3): involved in, ISS; IEA
- SFRP1 (secreted frizzled related protein 1): involved in, IDA PMID:19569235
- WNT5A (Wnt family member 5A): involved in, IEA
- WNT5B (Wnt family member 5B): involved in, ISS

Complexes and other annotated entities (1):
- Amyloid-beta protein 42 oligomeric complex: involved in, IGI with UniProtKB:P22725, UniProtKB:Q9EQD0 (occurs in cerebral cortex neuron) PMID:21857966

Further genes annotated to more specific terms (4):
DAB2, DKK1, MLLT3, PLEKHA4
